Organism: Xenopus tropicalis
Source: Gene Ontology annotations
Aspect: biological process
Evidence codes: ISS sequence or structural similarity

Genes annotated directly (1):
- slc43a2 (solute carrier family 43 (amino acid system L transporter), member 2): acts upstream of or within, ISS

GO term: methionine transport
The directed movement of methionine, 2-amino-4-(methylthio)butanoic acid, into, out of or within a cell, or between cells, by means of some agent such as a transporter or pore.
Identifier: GO:0015821
Parent terms: is a sulfur amino acid transport; is a amino acid transport
